# NONMMUG024253

Organism: Mus musculus
Source: miEAA, NPInter precursor

microRNAs (2):
mmu-mir-23a, mmu-mir-23b
